# abnormal adipocyte glucose uptake

Organism: Mus musculus
Source: Mouse Genome Informatics, Mammalian Phenotype annotations of single-gene genotypes

anomaly in the ability of adipocytes to take in glucose

Genes whose perturbation gives this phenotype (3):
- Mark3 (MAP/microtubule affinity regulating kinase 3): Mark3<tm1Hpw>/Mark3<tm1Hpw> PMID:20733003
- Stra6 (stimulated by retinoic acid gene 6): Stra6<tm1Nbg>/Stra6<tm1Nbg> PMID:23839944
- Prkcq (protein kinase C, theta): Prkcq<tm1Litt>/Prkcq<tm1Litt> PMID:15372106

Further genes annotated to more specific terms (38):
- Nr1d1 (nuclear receptor subfamily 1, group D, member 1)
- Mad2l1bp (MAD2L1 binding protein)
- Mark2 (MAP/microtubule affinity regulating kinase 2)
- Npy1r (neuropeptide Y receptor Y1)
- Slc2a4 (solute carrier family 2 (facilitated glucose transporter), member 4)
- Pparg (peroxisome proliferator activated receptor gamma)
- Ins2 (insulin II)
- Abhd6 (abhydrolase domain containing 6)
- Crtc2 (CREB regulated transcription coactivator 2)
- Sesn2 (sestrin 2)
- Bbs12 (Bardet-Biedl syndrome 12)
- Sik2 (salt inducible kinase 2)
- Trarg1 (trafficking regulator of GLUT4 (SLC2A4) 1)
- Serpina3c (serine (or cysteine) peptidase inhibitor, clade A, member 3C)
- Pik3r1 (phosphoinositide-3-kinase regulatory subunit 1)
- Akt2 (Akt serine/threonine kinase 2)
- E2f1 (E2F transcription factor 1)
- Ptpn11 (protein tyrosine phosphatase, non-receptor type 11)
- Tbc1d4 (TBC1 domain family, member 4)
- Ehd2 (EH-domain containing 2)
- Prkca (protein kinase C, alpha)
- Foxk2 (forkhead box K2)
- Tlr2 (toll-like receptor 2)
- Jmjd8 (jumonji domain containing 8)
- Cebpa (CCAAT/enhancer binding protein alpha)
- Ank2 (ankyrin 2, brain)
- Steap4 (STEAP family member 4)
- Plin5 (perilipin 5)
- Itprid2 (ITPR interacting domain containing 2)
- Trip10 (thyroid hormone receptor interactor 10)
- Acot11 (acyl-CoA thioesterase 11)
- Fabp5 (fatty acid binding protein 5, epidermal)
- Gatm (glycine amidinotransferase (L-arginine:glycine amidinotransferase))
- Col5a3 (collagen, type V, alpha 3)
- Tnks2 (tankyrase, TRF1-interacting ankyrin-related ADP-ribose polymerase 2)
- Foxa3 (forkhead box A3)
- Cd36 (CD36 molecule)
- C2cd5 (C2 calcium-dependent domain containing 5)

Identifier: MP:0004185
Synonyms: abnormal fat cell glucose uptake
Parent terms: is a abnormal cellular glucose uptake; is a abnormal adipose tissue physiology
Child terms with annotated genes: increased adipocyte glucose uptake (23); decreased adipocyte glucose uptake (19)
